hypotaurine monooxygenase activity
Macaca mulatta, Gene Ontology annotations

Catalysis of the reaction: H+ + hypotaurine + NADPH + O2 = H2O + NADP+ + taurine.

Identifier: GO:0047822
Synonyms: hypotaurine dehydrogenase activity
Parent terms: is a oxidoreductase activity, acting on paired donors, with incorporation or reduction of molecular oxygen, NAD(P)H as one donor, and incorporation of one atom of oxygen
Aspect: molecular function
Evidence codes: IEA electronic annotation; ISS sequence or structural similarity

Genes annotated directly (2):
- FMO3 (flavin containing dimethylaniline monoxygenase 3): enables, IEA; ISS
- FMO1 (flavin containing dimethylaniline monoxygenase 1): enables, IEA
